Organism: Homo sapiens
Source: GenCC gene-disease validity submissions

Genes (1):
- CAMSAP1 (calmodulin regulated spectrin associated protein 1): strong (autosomal recessive, Labcorp Genetics (formerly Invitae)) PMID:25363768 PMID:28472652; moderate (autosomal recessive, G2P) PMID:36283405

Disease: cortical dysplasia, complex, with other brain malformations 12
Identifier: MONDO:0957217
